# Vulto-van Silfout-de Vries syndrome

Organism: Danio rerio
Source: Alliance of Genome Resources disease annotations
Evidence codes: IEA electronic annotation

An autosomal dominant intellectual developmental disorder characterized by delayed psychomotor development, poor expressive speech, and behavioral abnormalities that has material basis in an autosomal dominant mutation of the DEAF1 gene on chromosome 11p15.5.

Associated genes (1):
- deaf1 (DEAF1 transcription factor): implicated via orthology, IEA based on DEAF1 (Hsa)

Identifier: DOID:0070054
Synonyms: autosomal dominant mental retardation 24; autosomal dominant non-syndromic intellectual disability 24; IDDISBAS; intellectual developmental disorder with impaired expressive speech and behavioral abnormalities, with or without seizures; INTELLECTUAL DISABILITY, AUTOSOMAL DOMINANT 24; MRD24
Parent terms: is a autosomal dominant intellectual developmental disorder
